Organism: Homo sapiens
Source: ChEA3 tissue library, lung
Content: genes co-expressed with the factor in samples of this tissue

Co-expressed genes (300):
RP11-466F5.6, GALNTL5, PMP2, KCNA7, NECTIN4-AS1, B3GALT1, RPL23AP78, FGF22, ADAM1B, RP11-321C24.4, AC131263.1, BNIP3P28, CTD-2521M24.13, RMC1, ARIH2OS, CFAP96, CAGE1, SLC23A3, GRID1, RP11-298A10.1, RPL31P49, CTD-2542C24.2, TMEM105, MGAT4EP, SLC17A7,
PIWIL1, AL049794.1, INGX, MDS2, UNC119, AC007325.1, CCL28, CH17-60O17.11, IGHVII-44-2D, AL691477.1, RPL21P11, RP11-50D9.1, RP11-775L16.1, CDH18, RP11-215A21.2, AL365202.1, RPL23AP41, RP5-1174J21.1, ARHGDIG, AC004967.7, CTD-3006G17.2, ZIK1P1, RP11-738O11.13, AC073072.7, RPL23AP61,
GUSBP5, MKRN2OS, RP11-606M12.1, C1orf167, TERB2, HSPE1P2, LRMDA, HSCB, CDH12, AC080002.1, XRCC6P1, PRSS40A, IGHVII-23-1, CTD-2623N2.3, ARHGAP42P5, DEFB133, RP11-97F8.1, PRR23C, RP11-585K6.2, TERB1, SLC10A1, ZNF736P1Y, RPS3P1, NYAP2, AC027612.1,
RP11-113K21.1, APOC1P1, TRMT112P1, AC007387.2, ZNF20, RP11-405L18.4, CYP1A2, MS4A5, RP5-882O7.1, AL353662.1, RP11-114G11.3, C2orf81, SMCO1, PNLIPRP1, RPL23AP17, RPS8P6, GFRAL, RPL5P1, DGKB, RP5-859M6.1, AC066692.3, RPL29P12, RPL32P33, ETF1P2, RPL21P111,
LAIR2, CLEC4C, SLC22A24, RPL23AP15, COX4I1P2, RP11-339B9.1, MT2P1, AC073072.1, SLC36A2, RP11-613M5.2, CTD-2290C23.1, RP11-485M7.1, RP11-551L14.4, PTCHD3P2, CTD-2036J7.1, NOTO, MAP1LC3C, ZNF157, ATP1A4, CTB-159G17.3, LRRC34, GOLGA6L1, MRLN, PLA2G2D, CH17-333M13.1,
CTD-2287O16.1, RP11-218F4.2, CTB-167G5.6, LIPT1, AC006386.1, AC012005.1, LPO, KRT42P, AC087163.2, USP9YP3, CTD-3092A11.1, KLF2P1, RP11-20O24.1, ZNF16, MXI1, OFD1P6Y, FTH1P8, KRT17P5, RP3-499B10.3, TMCO2, MTRNR2L2, RPL21P1, RPL23AP43, AC004824.1, AC004824.2,
CTD-2192J16.15, DMC1, XXBAC-BCX105G6.12, RP1-140K8.2, RBM4, RP11-231P20.2, ZNF208, RP11-266I3.1, PCDH11X, MLANA, RP11-630I5.1, RP11-364L4.1, ARL5C, RPL21P17, SLC25A53, RP11-744K17.8, BNIP3P37, ASMT, RGS9, LCE1A, ALDH1L1, A1BG, FAM178B, RP11-548B3.3, AL596220.1,
C17orf75, HNRNPA1P4, EVX2, MIOX, MTND1P10, GAPDHP21, RP11-231P20.6, IGKV1D-42, RP11-183G22.1, CTC-281F24.3, CLDND1, CYP4F30P, PLEKHD1, RP11-567M21.3, CACNG1, IMMP1L, GPR26, RP11-267J23.1, DPM3, EEF1GP3, FTH1P12, MTCO2P22, CCDC62, AC016712.1, RP11-544A12.5,
KCNC2, PSMC1P2, NANOGP1, RP11-382D8.5, CCDC81, OR7E46P, SLC12A3, AL132640.1, RP11-583F2.1, RP11-624J6.2, GAPDHP73, ENPP6, CFAP107, AL356289.1, RDM1, TFR2, HSPE1P10, ZBTB3, CELA3B, RP3-369A17.2, RP11-1094M14.1, SLC2A14, ANAPC15, AGXT, RPL21P33,
FADS6, AC008759.1, CELA2A, PTRH1, PCDHA9, MCRIP2P1, CABP1, TPSD1, PDILT, CRACR2A, SNX29P2, RPS14P8, RPL10P15, RP13-198D9.4, PTMAP5, TMEM191C, FTH1P4, GUSBP3, RPL21P7, FTH1P16, MPST, IGHVII-28-2, FNBP1P1, HSPA8P9, TPO,
MCF2, AC012065.5, RP11-587D21.1, RPL23AP3, NANOGNB, MTND4P30, CTD-2547L16.3, RP11-156G14.6, RP11-1113L8.6, ZNF665, TPM4P1, RP13-580B18.1, ZIM3, VSTM2B, FTH1P20, RPL15P20, LRRC3, AC007347.1, RP11-805L22.2, RP11-465B22.3, STK33P1, MTND2P12, RPS3AP47, GS1-124K5.2, CHST6,
ZNF843, METRNL, MAP1LC3B2, MYL10, SLC24A2, HSP90AA2P, SLC7A14, FFAR1, RPS2P24, RPL9P7, RP11-597D13.7, GOLGA8IP, COX6B1P4, CLDND2, PAX4, HSFY1, AL358852.1, RP11-92K2.2, FTH1P7, RP11-73B8.1, RPS3AP5, SERPINA10, SMIM35, AC073551.1, CNPY1

Transcription factor: NR1I3 (nuclear receptor subfamily 1 group I member 3)
